# Zfp169

Organism: Mus musculus
Source: miEAA, miRTarBase mature

microRNAs (14):
- mmu-miR-136-5p
- mmu-miR-466l-3p
- mmu-miR-1896
- mmu-miR-467f
- mmu-miR-669f-3p
- mmu-miR-5135
- mmu-miR-466i-5p
- mmu-miR-466d-5p
- mmu-miR-466f-3p
- mmu-miR-362-3p
- mmu-miR-1199-5p
- mmu-miR-466i-3p
- mmu-miR-466k
- mmu-miR-329-3p
